Organism: Homo sapiens
Source: Harmonizome dataset dbGAP Gene-Trait Associations
Set type: trait
Association: gene-trait associations curated from genetic association studies
Measurement: genetic association by data aggregation from genome-wide association and other genetic association studies

Genes (9):
HECTD4 PNPLA3 MRC1 LDAH KHDRBS2 GBE1 HPSE2 COLGALT1 TENM2

Gene list: Aspartate Aminotransferases
disease cluster belonging to disease group metabolic (Genetic Association Database)
